Organism: Canis lupus familiaris
Source: Gene Ontology annotations
Aspect: cellular component
Evidence codes: IEA electronic annotation

Genes annotated directly: located in, IEA (4):
- DLG1 (discs large MAGUK scaffold protein 1)
- EXOC4 (exocyst complex component 4)
- PRKCZ (protein kinase C zeta)
- ITGB1 (integrin subunit beta 1)

GO term: myelin sheath abaxonal region
The region of the myelin sheath furthest from the axon.
Identifier: GO:0035748
Parent terms: is a cellular anatomical structure; part of myelin sheath
